Organism: Homo sapiens
Source: MSigDB 2026.2.Hs, GO biological process

Members (5):
TNF, KRAS, NAPEPLD, SOD2, HSP90AA1

Set: GOBP_RESPONSE_TO_ISOLATION_STRESS
response to isolation stress
Exact source: GO:0035900
